microRNA set: GO0016460 myosin ii complex
Species: Mus musculus
Database: miEAA, miRWalk GO mature

microRNAs (9):
mmu-miR-124-3p, mmu-miR-30e-5p, mmu-miR-9-5p, mmu-miR-340-5p, mmu-miR-301b-3p, mmu-miR-15a-5p, mmu-miR-19b-3p, mmu-miR-24-3p, mmu-miR-223-3p
